PMC3119709__F1
Homo sapiens, Harmonizome dataset PFOCR Pathway Figure Associations 2023

Macrophages as a Battleground for Toxoplasma Pathogenesis (Pathway Figure Optical Character Recognition, )

Study: PMC3119709
Link: https://pfocr.wikipathways.org/figures/PMC3119709__F1.html
Set type: pathway

Genes (7):
- ARG1 (arginase 1)
- CSF2 (colony stimulating factor 2)
- IL23A (interleukin 23 subunit alpha)
- IL6 (interleukin 6)
- SOCS2 (suppressor of cytokine signaling 2)
- STAT3 (signal transducer and activator of transcription 3)
- STAT6 (signal transducer and activator of transcription 6)
